# NADPH peroxidase activity

Organism: Mus musculus
Source: Gene Ontology annotations
Aspect: molecular function
Evidence codes: IEA electronic annotation; ISO sequence orthology; ISS sequence or structural similarity

Catalysis of the reaction: H2O2 + H+ + NADPH = 2 H2O + NADP+.

Genes annotated directly (1):
- Txnrd1 (thioredoxin reductase 1): enables, IEA; ISS; ISO

Identifier: GO:0050137
Parent terms: is a peroxidase activity
